microRNA set: Arnt
Species: Rattus norvegicus
Database: miEAA, miRTarBase mature

microRNAs (1):
- rno-miR-107-3p
